GO term: vesicle cargo loading
Species: Gallus gallus
Database: Gene Ontology annotations
Description: The formation of a macromolecular complex between the coat proteins and proteins and/or lipoproteins that are going to be transported by a vesicle.
Identifier: GO:0035459
Synonyms: cargo loading into vesicle; cargo selection
Parent terms: is a transport; part of vesicle-mediated transport
Child terms with annotated genes: COPII-coated vesicle cargo loading (10)
Aspect: biological process
Evidence codes: IBA biological aspect of ancestor; IEA electronic annotation

Genes annotated directly (4):
- KIF13A (kinesin family member 13A): involved in, IEA
- MIA2 (MIA SH3 domain ER export factor 2): involved in, IBA
- PICALM (phosphatidylinositol binding clathrin assembly protein): involved in, IEA
- MIA3 (MIA family member 3, ER export factor): involved in, IBA

Further genes annotated to more specific terms (10):
- SEC31B (SEC31 homolog B, COPII coat complex component)
- SURF4 (surfeit 4)
- SEC23B (Sec23 homolog B, coat complex II component)
- SEC24C (SEC24 homolog C, COPII coat complex component)
- SEC24A (SEC24 homolog A, COPII coat complex component)
- TBC1D20 (TBC1 domain family member 20)
- SEC24B (SEC24 homolog B, COPII coat complex component)
- SEC31A (SEC31 homolog A, COPII coat complex component)
- SEC23A (Sec23 homolog A, coat complex II component)
- SEC24D (SEC24 homolog D, COPII coat complex component)
